Organism: Homo sapiens
Source: Probes & Drugs

Targets (4):
- AVPR1A (arginine vasopressin receptor 1A): cellular pActivity 7.72
- AVPR1B (arginine vasopressin receptor 1B): cellular pActivity 6.43
- AVPR2 (arginine vasopressin receptor 2): cellular pActivity 7.11
- OXTR (oxytocin receptor): cellular pActivity 9.89

Compound: PD121211
